# Fabry disease

Organism: Homo sapiens
Source: Enrichr library Rare Diseases AutoRIF ARCHS4 Predictions
Set type: genes associated with a disease
Resource: https://amp.pharm.mssm.edu/geneshot/

Genes (200):
ABCD1, ACP2, ACP5, ACSL1, ADA2, ADORA2A, AMPD3, ANXA11, AP5B1, APOC1, ARAP1, ARHGAP31, ARHGEF10L, ARHGEF11, ARHGEF2, ASAH1, BCL3, C1QA, C1QC, C2, C3AR1, C5AR1, CAPG, CCR1, CCR5,
CCRL2, CD14, CD163, CD4, CD68, CEBPB, CHMP4B, CLCN7, CMKLR1, CREG1, CSF1R, CTDSP1, CTSA, CTSB, CTSD, CTSH, CTSL, CTSS, CTSZ, CXCL16, CYBA, CYBB, CYP27A1, DHX58, DPP7,
DRAM1, EHBP1L1, EHD1, ELF4, ELL, EMILIN2, ENG, FCGRT, FLVCR2, FOLR2, FOSL2, FPR3, FTL, FURIN, GAA, GAK, GM2A, GNAI2, GNS, GPR84, GRAMD1A, GRINA, GRN, H6PD, HCK,
HELZ2, HEXB, HK3, ICAM1, IER3, IFI30, IFNGR2, IL10RA, IL13RA1, IL1RN, IRAK2, IRF5, ISY1-RAB43, ITGAX, KCNQ1, LACTB, LAMP1, LAPTM5, LGALS9, LGMN, LHFPL2, LILRB2, LILRB3, LILRB4, LILRB5,
LITAF, LRP10, MAN2B1, MAP2K3, MAPKAPK2, METRNL, MGAT1, MMP19, MMP9, MOB3C, MSC, MVP, MYO9B, NAGLU, NCF2, NFKB2, NFKBIE, NINJ1, NPC2, NPL, NR1H3, NUCB1, OGFR, OSCAR, OSGIN1,
PFKFB3, PIK3AP1, PIK3R5, PILRA, PIM3, PLA2G7, PLAUR, PLEKHM2, PLEKHO1, PLEKHO2, PLXND1, PNPLA6, PPP1R18, PRKCD, PSAP, RAB20, RAB35, RAB5C, RAB7B, RAPGEF1, RASSF4, RELB, RNASE1, RNF19B, RXRA,
SBNO2, SDF4, SIGLEC1, SIGLEC9, SIRPA, SLC15A3, SLC2A6, SLC43A2, SLC49A3, SLC66A2, SLCO2B1, SOCS3, SPHK1, SPI1, SPSB1, SQOR, SRC, STAB1, STAT6, STK40, STX11, TBC1D2B, TCIRG1, TGOLN2, TICAM1,
TLN1, TLR2, TMBIM1, TMEM127, TNFAIP2, TNFRSF14, TNFRSF1A, TNFRSF1B, TNIP1, TNS3, TOM1, TPCN1, TPP1, TRAF1, TRIM25, TRIP10, TYMP, TYROBP, UNC93B1, USF2, VASP, VSIG4, WDR81, ZC3H12A, ZNF710
